ClinVar Gene-Phenotype Associations
Organism: Homo sapiens
Source: Harmonizome
SNP-phenotype associations curated by ClinVar users from various sources

Gardner syndrome: APC
  Gardner syndrome (GS) is a severe form of familial adenomatous polyposis (FAP, see this term) characterized by multiple adenomas in the colon and rectum associated with prominent extracolonic features including osteomas and multiple skin and soft tissue tumors (desmoid tumor; see this term). (Orphanet Rare Disease Ontology, Orphanet_79665)
Diamond-Blackfan anemia 8: RPS7
Hypercholanemia, familial: BAAT, TJP2
Dimethylglycine dehydrogenase deficiency: DMGDH
  Dimethylglycine dehydrogenase deficiency is an extremely rare autosomal recessive glycine metabolism disorder characterized clinically in the single reported case to date by muscle fatigue and a fish-like odor. (Orphanet Rare Disease Ontology, Orphanet_243343)
Peroxisome biogenesis disorder 4B: PEX6
Klippel-Feil syndrome 1, autosomal dominant: GDF6
Congenital muscular dystrophy-dystroglycanopathy with mental retardation, type B3: POMGNT1
Hennekam lymphangiectasia-lymphedema syndrome: CCBE1
Amyotrophic lateral sclerosis type 11: FIG4
  A type of ALS caused_by mutation located_in FIG4 gene located_in chromosome 6. (Human Disease Ontology, DOID_0060202)
Filippi syndrome: CKAP2L
Renal tubular acidosis, distal, autosomal recessive, with late-onset sensorineural hearing loss: ATP6V0A4
Sandhoff disease, infantile: HEXB
Amyotrophic lateral sclerosis type 10: TARDBP
  A type of ALS caused_by mutation located_in TARDBP gene located_in chromosome 1. (Human Disease Ontology, DOID_0060201)
Acrodysostosis 2, with or without hormone resistance: PDE4D
Primary dilated cardiomyopathy: BAG3, DSP, LMNA, MYH7, RBM20, TTN
  An intrinsic cardiomyopathy that results in damage to the myocardium causing the heart to pump blood inefficiently and characterized by an enlarged heart. (Human Disease Ontology, DOID_12930)
Dilated cardiomyopathy 1O: ABCC9
Deficiency of ferroxidase: CP
Nakajo syndrome: PSMB8
Congenital myopathy with fiber type disproportion: ACTA1, MYH7, RYR1
Joubert syndrome 3: AHI1
Multiple congenital anomalies-hypotonia-seizures syndrome 3: PIGT
Familial hypertrophic cardiomyopathy 17: JPH2
Phytanic acid storage disease: PEX7
Sarcoidosis, early-onset: NOD2
Prolidase deficiency: PEPD
Epidermolysis bullosa dystrophica, autosomal recessive, localisata variant: COL7A1
Febrile seizures, familial, 3b: SCN9A
atypical hemolytic-uremic syndrome: DGKE
NEUROPATHY, HEREDITARY SENSORY AND AUTONOMIC, TYPE IC, SEVERE: SPTLC2
Idiopathic basal ganglia calcification 5: PDGFB
